Esophageal atresia
Homo sapiens, Enrichr library Jensen DISEASES

Set type: genes associated with a disease
Resource: http://diseases.jensenlab.org/

Genes (23):
ATP12A, ATP4A, CHD7, EFTUD2, FOXF1, HOXA3, HOXB3, HOXC4, HOXD13, HOXD3, KIDINS220, MTG2, MTHFSD, NODAL, NOG, PARP10, SHH, SOX2, SPATA17, TADA2A, TBX4, TEF, ZBED1
